PMC7277826-Data Sheet 1.XLSX-up - 副本-The DEGs For Analysis Of The Whole Three Datasets
Homo sapiens, Enrichr library Rummagene signatures

Study: PMC7277826
Set type: gene sets mined from supplementary tables of open-access papers
Resource: https://rummagene.com/

Labelled up (503):
ABCC4, ACOX2, ACSM1, ACSS3, ACTA1, ACTC1, ADAM2, ADAMTS1, ADAMTS5, ADGRD1, AFAP1L2, AHNAK2, AJUBA, AKAP12, ALDH3B2, AMACR, AMIGO2, ANGPT1, ANGPTL1, ANKRD35, ANO4, ANO5, AOC3, AOX1, APCDD1,
APOBEC3B, APOBEC3D, APOBEC3F, APOBEC3G, APOBEC3H, APOF, ARSJ, ASB2, ASPA, ATP1A2, ATP8A2, ATRNL1, B3GALT2, B3GAT1, BCL11A, BDNF, BEX1, BEX2, BICD1, BMP4, BMP5, BUB1B, C1QTNF7, C1S, C7,
CA3, CAV1, CAV2, CAVIN1, CAVIN2, CCDC136, CCDC69, CCDC8, CCDC80, CCK, CCN1, CCN2, CCND2, CD177, CD200, CDC42EP3, CFD, CFH, CFL2, CGREF1, CH25H, CHGB, CHN1, CHRDL1, CHRM3,
CKM, CLDN8, CLIC6, CLIP2, CLIP4, CLU, CNN1, CNRIP1, COCH, COL13A1, COL2A1, COL4A6, COL6A2, COX7A1, CPA3, CPNE5, CRACR2B, CRISP3, CRYAB, CSTA, CTHRC1, CXCL12, CXCL13, CYB5R2, CYP3A43,
CYP3A5, CYP4B1, CYS1, DAAM2, DAB1, DAPL1, DBNDD1, DCN, DDIT4L, DDR2, DKK1, DKK3, DLX1, DNAH5, DNAJB4, DNAJB5, DNASE2B, DOCK3, DPT, DPYSL2, DSC3, DUOXA1, DUS1L, DZIP1, ECRG4,
EDNRA, EDNRB, EFEMP1, EFEMP2, EFS, EGF, EGFLAM, EID3, ELAVL2, ELL3, EMP3, EOGT, EPB41L3, EPCAM, EPHA2, EPHA7, EPHB1, ERG, EZH2, FABP5, FABP5P3, FAM107A, FAM13B, FAM162B, FAM222A,
FAT4, FBLN2, FBLN5, FBN1, FBXL22, FBXO17, FERMT2, FEV, FFAR2, FGF2, FHL1, FHL2, FHOD3, FILIP1L, FLNA, FLNC, FLRT3, FOXD1, FOXF1, FOXF2, FOXQ1, FRMD6, FRMPD3, FXYD1, FXYD6,
FXYD6P3, FZD7, GATA3, GATA5, GBP1, GBP2, GBP3, GCNT1, GDF15, GJA1, GJB1, GLIS3, GLT8D2, GPC6, GPM6A, GPM6B, GPR155, GPR158, GPR160, GPR87, GPRASP1, GPX8, GSTM1, GSTM2, GSTM3,
GSTM5, GSTP1, H2AC4, H2AC8, HLF, HMCN1, HMMR, HOXC4, HOXC6, HOXD10, HOXD13, HPN, HS3ST3A1, HSD11B1, HSPB3, HSPB6, HSPB8, ID1, ID3, ID4, IER3, IGDCC4, IGF1, IGFBP6, IGSF1,
IL13RA2, IL17RB, IL33, INMT, INSM1, IP6K3, IRAG1, ITGA1, ITGB1BP2, ITIH5, ITM2A, ITPR1, JAKMIP1, JAZF1, JCAD, KCNAB1, KCNH8, KCNJ3, KCNJ8, KCNS3, KIAA1210, KL, KLHL13, KLK12, KRT13,
KRT14, KRT23, KRT5, LAMB1, LAMB3, LARGE1, LGR6, LINGO2, LMOD1, LPAR1, LRCH2, LRRN3, LUM, LUZP2, MAL, MAL2, MAMDC2, MAMLD1, MAP1B, MARCKSL1, MATR3, MB, MCAM, ME1, MEIS1,
MEIS2, MELK, MICU3, MIPEP, MLC1, MME, MS4A8, MSRB3, MXRA7, MYH11, MYH6, MYL9, MYLK, MYO6, MYOCD, MYOF, NAP1L3, NDC80, NDNF, NDP, NEFH, NEK5, NELL2, NETO2, NEURL1B,
NEXN, NHS, NID2, NKAIN1, NRK, NSG1, NT5E, NTNG2, NUDT10, NUDT11, ODAM, OGN, OLFML1, OLFML3, OR51E1, OR51E2, OSR2, PABPC4L, PALLD, PARM1, PCDH10, PCDH9, PCOLCE2, PCSK5, PDGFC,
PDZRN4, PEG3, PENK, PGM5, PHYHIP, PLA1A, PLA2G2C, PLA2G4A, PLA2G7, PLAC9, PLBD1, PLCL1, PLN, PLPP3, PNMA1, PNMA8A, POPDC2, POPDC3, PPARG, PPM1E, PPP1R14A, PPP1R1A, PPP1R3C, PRICKLE2, PRIMA1,
PRR16, PTGDS, PTGER2, PTGFR, PTGIS, PTGS1, PTGS2, PTPRT, PYCR1, PYGM, RAB17, RAB23, RAB37, RAB40A, RAB40AL, RAB40B, RAB9B, RAP1GAP2, RARRES2, RASL12, RBFOX3, RBMS3, RBP4, RBPMS2, RCAN2,
RGN, RGS17, RGS7BP, RGS9, RHOBTB1, RIPOR2, RND3, RNF112, RNF128, RNF180, ROR2, RRAS, RRM2, RSPH9, S100A4, S100A6, SACK1D, SBSPON, SCARA3, SCGB1A1, SCGB3A1, SCN7A, SCRN1, SCUBE2, SDK1,
SELENOM, SEMA3E, SEMA5A, SERPINB11, SERPINF1, SFRP2, SGCA, SGCB, SGCG, SIM2, SLC14A1, SLC16A5, SLC18A2, SLC24A3, SLC2A5, SLC38A11, SLC39A2, SLC47A1, SLC47A2, SLC6A14, SLC7A11, SLC8A1, SLITRK6, SLMAP, SMIM22,
SMOC1, SMR3B, SMTNL2, SNAI2, SNX31, SNX7, SOWAHA, SPOCK3, SPON1, SRD5A2, SRPX, ST8SIA1, STAC, STARD4, STEAP4, STX19, SYNC, SYNDIG1, SYNPO2, SYT1, TAFA1, TAFA2, TBX4, TBX5, TCEAL7,
TCF21, TCF7L1, TDRD1, TENM2, TENT5B, TFF3, TGFB1I1, TGFBR3, TGM3, TGM4, THBS4, TIMP3, TIMP4, TLCD1, TMEM100, TMEM158, TMEM178A, TMEM200B, TMEM35A, TMEM45A, TMEM45B, TMEM47, TOX3, TPM2, TPSAB1,
TPSB2, TRHDE, TRIM6, TRIP6, TRPC1, TRPM4, TRPS1, TSHZ3, TSLP, TSPAN18, TUBB6, TWIST1, TWIST2, UAP1, UPK1A, VCL, VIT, VSTM2L, VWA5A, WFDC1, WIF1, WNT2, ZCCHC12, ZCCHC18, ZIC2,
ZNF423, ZNF516, ZNF536
